Disease: Senior-Loken syndrome 5
Species: Homo sapiens
Database: Alliance of Genome Resources disease annotations
Description: A Senior-Loken syndrome that has material basis in homozygous or compound heterozygous mutation in the IQCB1 gene on chromosome 3q13.
Identifier: DOID:0061279
Synonyms: SLSN5
Parent terms: is a Senior-Loken syndrome
Evidence codes: IAGP association of genotype and phenotype

Associated genes (1):
- IQCB1 (IQ motif containing B1): implicated, IAGP PMID:15723066; IAGP
